Organism: Homo sapiens
Source: Harmonizome dataset Pathway Commons Protein-Protein Interactions
Set type: interacting protein
Association: protein-protein associations from low-throughput or high-throughput protein-protein interaction data
Measurement: association by data aggregation

Genes (49):
ADGRL4 MPZL1 SLC15A3 GLMP UBC ABCC4 SLC9A7 HGSNAT BSG SLC11A2 SLC12A2 CLDND1 TSPAN3 SLC29A1 TMEM87A IL13RA2 NOD2 PLPP2 EMP3 CD59 SUMO2 ATP1B3 CD47 SLC3A2 SLC36A4
FAP PACC1 TMEM181 CD63 SYPL1 EMP1 LAMP2 PTPRJ SLC43A3 SLC46A1 NPTN GLP1R LAMP1 SLCO3A1 ICAM2 LNPEP NPC1 SCARB2 SLC7A1 CD40 SPPL2A MPZL2 ATP6V0A2 PRNP

Set: SLC15A4
solute carrier family 15 (oligopeptide transporter), member 4.  (NCBI Entrez Gene Database, 121260)
Link: http://www.ncbi.nlm.nih.gov/gene/121260
